Organism: Mus musculus
Source: Enrichr library MGI Mammalian Phenotype 2017
Set type: genes associated with a phenotype

Genes (12):
- Rab23 (RAB23, member RAS oncogene family)
- Bmper (BMP-binding endothelial regulator)
- Tbx6 (T-box 6)
- Lmx1a (LIM homeobox transcription factor 1 alpha)
- T (brachyury, T-box transcription factor T)
- Fkbp8 (FK506 binding protein 8)
- Lasp1 (LIM and SH3 protein 1)
- Twsg1 (twisted gastrulation BMP signaling modulator 1)
- Chrd (chordin)
- Vangl2 (VANGL planar cell polarity 2)
- Rai1 (retinoic acid induced 1)
- Pax1 (paired box 1)

Gene list: MP:0005226 abnormal vertebral arch development
